Organism: Homo sapiens
Source: miEAA, GO Annotations indirect mature

microRNAs (3):
hsa-miR-128-3p, hsa-miR-130b-3p, hsa-miR-143-3p

microRNA set: amide metabolic process (GO:0043603)
